Rheumatoid arthritis
Mus musculus, miEAA, KEGG mature

microRNAs (140):
mmu-miR-410-5p, mmu-miR-466e-3p, mmu-miR-466l-5p, mmu-miR-335-3p, mmu-miR-466d-5p, mmu-miR-142a-5p, mmu-miR-200b-3p, mmu-miR-466h-5p, mmu-miR-20a-5p, mmu-miR-27b-3p, mmu-miR-30a-5p, mmu-miR-324-3p, mmu-let-7b-5p, mmu-miR-329-3p, mmu-miR-19b-3p, mmu-miR-297b-3p, mmu-miR-331-5p, mmu-miR-495-3p, mmu-miR-29b-2-5p, mmu-miR-466a-5p, mmu-miR-5101, mmu-miR-98-5p, mmu-miR-466b-3p, mmu-miR-145a-5p, mmu-miR-141-3p,
mmu-miR-297c-5p, mmu-miR-199a-5p, mmu-miR-146a-5p, mmu-miR-511-3p, mmu-miR-129-1-3p, mmu-miR-181b-5p, mmu-miR-466n-5p, mmu-miR-5125, mmu-miR-150-5p, mmu-miR-138-5p, mmu-miR-466f-3p, mmu-miR-3097-5p, mmu-miR-466m-5p, mmu-miR-1198-5p, mmu-miR-200c-3p, mmu-miR-296-3p, mmu-miR-204-5p, mmu-miR-709, mmu-miR-30e-5p, mmu-miR-129-2-3p, mmu-miR-93-5p, mmu-miR-466a-3p, mmu-miR-466o-3p, mmu-miR-466i-5p, mmu-miR-3110-5p,
mmu-miR-425-5p, mmu-miR-466c-3p, mmu-miR-340-5p, mmu-miR-30b-5p, mmu-miR-211-5p, mmu-miR-297a-5p, mmu-miR-106a-5p, mmu-miR-1192, mmu-miR-3085-3p, mmu-miR-705, mmu-miR-3108-5p, mmu-miR-19a-3p, mmu-miR-20b-5p, mmu-miR-26a-5p, mmu-miR-466e-5p, mmu-miR-466p-3p, mmu-miR-466g, mmu-miR-210-3p, mmu-miR-23a-3p, mmu-miR-200a-3p, mmu-miR-17-3p, mmu-miR-9-5p, mmu-miR-122-5p, mmu-miR-466n-3p, mmu-miR-467f,
mmu-miR-429-3p, mmu-miR-298-5p, mmu-miR-15a-5p, mmu-miR-30c-5p, mmu-miR-466k, mmu-miR-669m-3p, mmu-miR-3087-3p, mmu-miR-504-5p, mmu-miR-34b-5p, mmu-miR-381-3p, mmu-miR-5098, mmu-miR-669f-3p, mmu-miR-181a-5p, mmu-miR-124-3p, mmu-miR-743a-3p, mmu-miR-106b-5p, mmu-miR-669m-5p, mmu-miR-2136, mmu-miR-126a-3p, mmu-miR-33-5p, mmu-miR-134-5p, mmu-let-7i-5p, mmu-miR-1896, mmu-miR-301b-3p, mmu-miR-384-5p,
mmu-miR-667-3p, mmu-miR-182-5p, mmu-miR-30d-5p, mmu-miR-142a-3p, mmu-miR-489-3p, mmu-miR-155-5p, mmu-miR-149-5p, mmu-miR-17-5p, mmu-miR-362-3p, mmu-miR-3969, mmu-miR-539-3p, mmu-miR-743b-3p, mmu-miR-125a-5p, mmu-miR-466p-5p, mmu-miR-16-5p, mmu-miR-29b-3p, mmu-miR-466d-3p, mmu-miR-1187, mmu-miR-31-5p, mmu-miR-23b-3p, mmu-miR-466m-3p, mmu-miR-7b-5p, mmu-miR-297b-5p, mmu-miR-466j, mmu-miR-362-5p,
mmu-miR-140-5p, mmu-miR-129-5p, mmu-miR-130b-3p, mmu-miR-203-3p, mmu-miR-499-5p, mmu-miR-27a-3p, mmu-miR-467g, mmu-miR-351-5p, mmu-miR-223-3p, mmu-miR-3470b, mmu-miR-1b-5p, mmu-miR-3064-5p, mmu-miR-125b-5p, mmu-miR-466i-3p, mmu-let-7e-5p
